Transcription factor: SOX5 (SRY-box transcription factor 5)
Species: Homo sapiens
Database: ChEA3 tissue library, ovary
Content: genes co-expressed with the factor in samples of this tissue

Co-expressed genes (300):
AZGP1P1, GFRAL, OR11G2, FAM193A, MC2R, RP11-347H15.5, C4orf17, CD5, POM121L3P, ODAD4, DRC8, CACFD1, OR7E109P, RP11-419C19.1, LRFN2, KRTAP5-3, PDX1, THRA, PCNAP3, HOMER2P2, RP11-54D18.4, EXOC3L4, RP11-397G5.2, RP11-548K12.1, GUSB,
KBTBD13, RPL7AP23, MAPK10, OR6B3, CDHR2, AC008522.1, OR51B8P, RP11-159H10.4, HSPBAP1, CTB-20D2.1, C19orf84, NUTF2P5, MUC3A, PLK5, NRBF2P2, EEF1A1P10, LDHAL6DP, SIAE, RP11-501M7.1, MUC21, ABCG8, CTB-25J19.1, ARAFP3, RP11-113D19.9, GAPDHP49,
RBP4, RP11-989E6.1, MRPL40, CTD-2313J17.3, CHST13, OR11N1P, TPTE2P2, OR13D2P, ANKMY1, NR4A3, UQCRC1, TGIF2LY, KRT17P6, ABC12-47964100C23.1, DMRT2, AC004899.3, PRR36, FAM25EP, ARHGEF28, SLC27A5, C10orf53, GPD1, GPR88, PRSS29P, UBQLN4P1,
DOC2GP, AMN, KRTAP8-1, RP11-958N24.1, RP11-611O2.2, ADRB3, SNAPC4, ACSF2, EFL1P2, GTF2IP13, TMEM185AP1, ST6GALNAC4P1, UGT1A7, BMP4, CYP1A2, INKA2, RP11-74M13.5, RAB3C, CCNB1IP1P2, CYLD, CTB-31N19.4, FAM169BP, DHODH, LASP1NB, ABCC6,
SHROOM2, THAP12P9, RP11-162P23.2, DCAKD, NFIX, DPRXP4, FBXO46, TAOK3, TMUB2, SNX33, C2CD2L, ANKRD44, NDUFAF3, CDH26, TNXA, AL137860.1, APOA1, SIK3, EIF4A3P1, RPH3A, ASGR1, HINT3, HOATZ, FAM182B, RP11-195E2.1,
RP11-6F2.3, IBA57, SREBF2, RAD54L2, LECT2, ST8SIA3, TMPRSS11B, CPN1, AGMAT, SLC16A13, PLCB1, RP1-37M3.8, FCRL2, PPFIBP2, PKD2, PITPNM2, ZNF675, GS1-124K5.9, ASAP3, AMPD3, EIF4E2P1, PCDHB4, DUX4L34, CTD-3145H4.1, CLEC4G,
CAPN6, CYB561, SSH1, ACSM2A, OR8C1P, TBX4, C8B, ZNF83, MOBP, CD177, HAAO, ATP2B2, NMRK1, SLC25A44, UPB1, RP11-548B3.3, PRODH2, HNRNPUL2-BSCL2, TMEM74B, TTLL11, C8A, ERAS, SPATA2P1, SSX2, MANSC1,
BTBD9, ZBTB42, ARG1, MLXIPL, ITIH4, KLK2, AGXT, RP11-958N24.2, RP11-434D2.9, MMUT, ARHGEF10L, CASTOR3P, RP11-503I22.2, PIN1P1, UGT1A1, METTL3, VPS25P1, TNIP3, SLC25A47, PMS2P3, PRKAG1, EYA1, STAG3L3, ZGPAT, OR52R1,
NEFM, SLC16A11, HPX, DGKA, CDH8, RP5-972B16.2, NHSL2, SLC6A1, GPT, SMARCA2, RUNDC3B, CCDC38, YBX1P4, TMEM151B, CDH19, HRG, SPIDR, DHFR2, MACC1, ADH5P3, RP5-875H3.2, MYCBPAP, OR8B3, TMBIM7P, ACOT12,
ARHGAP36, RP11-74E24.2, CH17-125A10.1, RPGR, SERTM2, KRT17P1, UCKL1, AC079781.8, MAPK8IP2, HPR, FAM74A4, FGL1, SNURF, SERPINA4, IGSF21, PLN, C3P1, EFHB, SYT1, PPP6R1, GOLGA2P11, NANOGP7, TAAR8, GPR21, AC007394.3,
GCGR, MITF, RORC, CACNG2, SEMA6D, KCNV2, FAM120C, PLA2G7, HJV, RP4-614C10.5, TFR2, OR6N1, RBM17P2, TRIM56, HAUS1P3, RP11-347C12.3, C5AR2, HSD17B6, TRPV1, TBC1D3G, GLYAT, RP3-449O17.1, LTBP3, CEBPA, AKAP1,
OPN1MW, RP11-1023L17.2, TTPA, VTN, DOK6, ASPDH, SHH, IL40, ADH1A, AC098831.4, MIGA1, RP11-640N20.6, RP11-334L9.1, KCNK16, RP11-411B10.5, CYP2D7, MTCO1P54, RP11-292B8.2, SLC30A1, EPHX2, NPC1L1, BMF, F11, RP3-406C18.1, GALR1
